# Smooth muscle cells, Heart

Organism: Homo sapiens
Source: ScType database
Tissue: Heart

Expressed markers (15):
- AOC3 (amine oxidase copper containing 3)
- CARMN (cardiac mesoderm enhancer-associated non-coding RNA)
- CTD-3064M3.3
- ENPEP (glutamyl aminopeptidase)
- GPR20 (G protein-coupled receptor 20)
- HCG22 (HLA complex group 22)
- OR51E1 (olfactory receptor family 51 subfamily E member 1)
- PDE4C (phosphodiesterase 4C)
- PDGFRB (platelet derived growth factor receptor beta)
- RP11-112H10.4
- RP11-231I13.2
- RP11-267N12.1
- RP11-598F7.5
- RP11-626H12.1
- THBS4 (thrombospondin 4)
